Phenotype: abnormally decreased number of ciliated epidermal cell
Species: Xenopus tropicalis
Database: Xenbase phenotype annotations
Description: The presence of a reduced number of ciliated epidermal cell.
Identifier: XPO:0103886
Synonyms: Reduced number of ciliated epidermal cell

Genes whose perturbation gives this phenotype (1):
- foxj1 (forkhead box J1): CRISPR PMID:26546975; morpholino injection PMID:26546975
